GO term: proximal convoluted tubule development
Species: Danio rerio
Database: Gene Ontology annotations
Description: The process whose specific outcome is the progression of the proximal convoluted tubule over time, from its formation to the mature structure. The proximal convoluted tubule is the most proximal portion of the proximal tubule and extends from the glomerular capsule to the proximal straight tubule.
Identifier: GO:0072019
Parent terms: is a nephron tubule development; part of proximal tubule development
Aspect: biological process
Evidence codes: IMP mutant phenotype

Genes annotated directly (4):
- ift88 (intraflagellar transport 88 homolog): acts upstream of or within, IMP PMID:19127979
- pkd2 (polycystic kidney disease 2): acts upstream of or within, IMP PMID:19127979
- tbx2b (T-box transcription factor 2b): acts upstream of or within, IMP PMID:27840199
- tbx2a (T-box transcription factor 2a): acts upstream of or within, IMP PMID:27840199
